Organism: Homo sapiens
Source: miEAA, miRPathDB GO Biological process mature

microRNAs (1):
- hsa-miR-100-5p

microRNA set: negative regulation of ruffle assembly
